Compounds and their targets, Probes & Drugs
Organism: Homo sapiens

IDO-IN-11: IDO1 (biochemical pActivity 6.75)
PD132294: IDO1 (biochemical pActivity 6.75; cellular pActivity 6.0)
ANNULIN C: IDO1 (biochemical pActivity 6.85)
ANNULIN B: IDO1 (biochemical pActivity 6.92)
PD242512: IDO1 (biochemical pActivity 6.94); TDO2 (biochemical pActivity 5.8)
Necrostatin-1 Inactive Control: IDO1 (biochemical pActivity 6.96)
PD242017: IDO1 (biochemical pActivity 7.04); TDO2 (biochemical pActivity 5.8)
PD181101: IDO1 (biochemical pActivity 7.0; cellular pActivity 5.96)
BITMC: IDO1 (biochemical pActivity 7.11)
MMG-0358: IDO1 (biochemical pActivity 7.12; cellular pActivity 7.1)
PD243498: IDO1 (biochemical pActivity 7.14; cellular pActivity 7.08); TDO2 (cellular pActivity 4.88)
PMID29473428-Compound-76: IDO1 (biochemical pActivity 7.25)
IDO-IN-1: IDO1 (biochemical pActivity 7.26; cellular pActivity 7.96)
PD241491: IDO1 (biochemical pActivity 7.38); TDO2 (biochemical pActivity 6.52)
PD242928: IDO1 (biochemical pActivity 7.45)
IDO1/2-IN-1: IDO1 (biochemical pActivity 7.55; cellular pActivity 8.67); IDO2 (biochemical pActivity 6.84)
PD134496: IDO1 (biochemical pActivity 7.66); TDO2 (biochemical pActivity 6.49)
PD242939: IDO1 (biochemical pActivity 7.73)
PD243390: IDO1 (biochemical pActivity 7.8; cellular pActivity 7.28); TDO2 (cellular pActivity 5.26)
IDO-IN-9: IDO1 (biochemical pActivity 7.96)
LY-3381916: IDO1 (biochemical pActivity 8.15; cellular pActivity 8.15)
PMID29473428-Compound-53: IDO1 (biochemical pActivity 8.19)
PD121289: IDO1 (biochemical pActivity 8.3)
PMID29473428-Compound-54: IDO1 (biochemical pActivity 8.35; cellular pActivity 8.52)
PMID29473428-Compound-58: IDO1 (biochemical pActivity 9.15; cellular pActivity 8.52)
PD242798: IDO1 (cellular pActivity 4.8)
WAY-299609: IDO1 (cellular pActivity 4.91)
PD243116: IDO1 (cellular pActivity 5.24)
PD242507: IDO1 (cellular pActivity 5.58)
PD243227: IDO1 (cellular pActivity 5.7)
PD242330: IDO1 (cellular pActivity 7.7)
IDO-IN-4: IDO1 (cellular pActivity 8.38)
(S)-Indoximod: IDO1 (inhibitor; biochemical pActivity 4.37; cellular pActivity 4.47); IDO2 (biochemical pActivity 4.24; cellular pActivity 4.16)
amg-1: IDO1 (inhibitor; biochemical pActivity 5.52)
LW106: IDO1 (inhibitor; biochemical pActivity 5.8)
EPACADOSTAT: IDO1 (inhibitor; biochemical pActivity 7.17)
Linrodostat: IDO1 (inhibitor; biochemical pActivity 9.04; drug target)
example 184 [WO2014186035]: IDO2 (inhibitor; biochemical pActivity 6.0)
GNF-PF-3777: IDO2 (inhibitor; biochemical pActivity 6.01; cellular pActivity 6.35); IDO1 (inhibitor; biochemical pActivity 7.13; cellular pActivity 10.74); TDO2 (biochemical pActivity 6.84; cellular pActivity 7.3)
PD193273: IDUA (inhibitor; covalent)
